HP_IMPAIRMENT_OF_ACTIVITIES_OF_DAILY_LIVING
Homo sapiens, MSigDB 2026.2.Hs, Human Phenotype Ontology

Impairment of activities of daily living. Difficulty in performing one or more activities normally performed every day, such as eating, bathing, dressing, grooming, work, homemaking, and leisure. []

Exact source: HP:0031058

Members (206):
ABCD1, ACBD6, ACSF3, ADNP, AHDC1, AKT1, ALDH18A1, ALDH3A2, ALMS1, ALS2, AP5Z1, APOE, ARSA, ARVCF, ARX, ATL1, ATL3, ATP13A2, ATXN10, ATXN2, ATXN8, ATXN8OS, AUH, BAP1, BCR,
BIN1, BNC2, BORCS8, CABP4, CACNA1G, CACNA1H, CAPN1, CDKN1B, CDKN2B, CFAP43, CHMP2B, CHRNA2, CHRNA4, CHRNB2, CLCNKB, COG5, COL2A1, COMT, COPB1, COQ2, CPT1C, CRH, CRKL, CST3, CYP7B1,
DACT1, DDHD2, DEPDC5, DKK1, DMPK, DNM2, DNMT1, DPH5, DPYSL5, DSTYK, EIF2AK2, ELFN1, ERLIN1, ERLIN2, EXT2, FA2H, FARS2, FGFR3, FITM2, FLVCR1, FMR1, FRMD5, FRYL, FUS, FUZ,
GAA, GABBR1, GABRA1, GABRB3, GABRG2, GALC, GALNT2, GBA2, GBE1, GGT1, GJC2, GNE, GP1BB, HACE1, HEXB, HIRA, HLA-DQB1, HLA-DRB1, HMBS, HPS6, HPSE2, HS6ST2, HSPD1, HTRA1, IFT57,
IGHMBP2, ISL1, JAM2, JMJD1C, JRK, KCNC3, KCND3, KCNT1, KIF5A, KMT2B, KY, LGI1, LRIG2, LRRC7, MAPK1, MEN1, MNX1, MORC2, MTMR14, MYF6, MYO1H, MYORG, NAA60, NEFL, NEXMIF,
NF2, NGF, NIPA1, NOP56, NOTCH2NLC, NOTCH3, PANK2, PDGFB, PDGFRB, PEX11B, PIGF, PIK3CA, PLP1, POLR3B, POT1, PPFIA3, PRDM8, PSAP, PSEN2, RETREG1, RNF170, RNU4-2, RREB1, RSRC1, RTN2,
RYR1, SACS, SALL1, SBF1, SCN4A, SCN9A, SEC24C, SI, SIGMAR1, SLC12A3, SLC1A4, SLC20A2, SLC44A1, SLC9A6, SMARCB1, SMARCE1, SMO, SORD, SPAST, SPG11, SPG7, SPTLC1, SPTLC2, SQSTM1, STUB1,
SUFU, SYNE1, TARDBP, TBCD, TBP, TBX1, TBXT, TERT, TIMM50, TOP2B, TP63, TRAF7, TREM2, TRIO, TRMT2B, TRPV4, TTR, TYROBP, UBAP1, UBQLN2, UFD1, VANGL1, VANGL2, VCP, VPS13C,
WASHC5, XPR1, ZC4H2, ZEB2, ZFYVE26, ZMYM2
